abnormality of von willebrand factor
Homo sapiens, Harmonizome dataset GWASdb SNP-Phenotype Associations

Decreased quantity or activity of von Willebrand factor. Von Willebrand factor mediates the adhesion of platelets to the collagen exposed on endothelial cell surfaces. (Human Phenotype Ontology, HP_0012146)

Link: http://jjwanglab.org/gwasdb/gwasdb2/gwasdb2/go_trait/HP:0012146
Set type: phenotype
Association: gene-phenotype associations by manual GWAS curation
Measurement: genetic association by data aggregation from genome-wide association and other genetic association studies

Genes (13):
- ABO (ABO, alpha 1-3-N-acetylgalactosaminyltransferase and alpha 1-3-galactosyltransferase)
- SURF4 (surfeit 4)
- VWF (von Willebrand factor)
- SURF2 (surfeit 2)
- EPB41L4A (erythrocyte membrane protein band 4.1 like 4A)
- ASIC2 (acid sensing ion channel subunit 2)
- STAB2 (stabilin 2)
- ANKRD6 (ankyrin repeat domain 6)
- CDH2 (cadherin 2)
- VAV2 (vav guanine nucleotide exchange factor 2)
- ESR1 (estrogen receptor 1)
- DBH (dopamine beta-hydroxylase)
- NRG1 (neuregulin 1)
